Organism: Homo sapiens
Source: GeneSigDB
Tissue: Viral
Study organism: Human
Platform: Custom cDNA Array
Source paper: PMID 18959789, Table31

Genes (11):
ARNT, QDPR, SMAD6, SH2B3, CDK7, FETUB, TMPRSS4, TCEA1, MAP4K4, OTUB2, PWP1

Signature: Viral_Zekri08_11genes_BiologicalProcessUpRegulated
Table 3: Genes involved in the Biological Process of the up-regulated genes
